# 4-CHLOROANILINE

Organism: Homo sapiens
Source: DSigDB
Evidence: PubChem bioassay activity

Targets (3):
- ESR1 (estrogen receptor 1): Ratio Potency (uM) 9.14358 uM; Potency 9.9472 uM
- PPARG (peroxisome proliferator activated receptor gamma)
- AHR (aryl hydrocarbon receptor): Potency 31.1683 uM
